# best1

Organism: Homo sapiens
Source: Harmonizome dataset GeneRIF Biological Term Annotations
Set type: biological term
Association: gene-biological term associations from literature-supported statements describing functions of genes
Measurement: association by literature curation

bestrophin 1. This gene encodes a member of the bestrophin gene family. This small gene family is characterized by proteins with a highly conserved N-terminus with four to six transmembrane domains. Bestrophins may form chloride ion channels or may regulate voltage-gated L-type calcium-ion channels. Bestrophins are generally believed to form calcium-activated chloride-ion channels in epithelial cells but they have also been shown to be highly permeable to bicarbonate ion transport in retinal tissue. Mutations in this gene are responsible for juvenile-onset vitelliform macular dystrophy (VMD2), also known as Best macular dystrophy, in addition to adult-onset vitelliform macular dystrophy (AVMD) and other retinopathies. Alternative splicing results in multiple variants encoding distinct isoforms.[provided by RefSeq, Nov 2008] (NCBI Entrez Gene Database, 7439)

Genes (7):
- BEST1 (bestrophin 1)
- KCNH1 (potassium voltage-gated channel subfamily H member 1)
- MITF (melanocyte inducing transcription factor)
- OTX1 (orthodenticle homeobox 1)
- OTX2 (orthodenticle homeobox 2)
- PRPH2 (peripherin 2)
- SOX9 (SRY-box transcription factor 9)
